Organism: Homo sapiens
Source: miRecords validated targets

Validated targets (2):
- SUFU (SUFU negative regulator of hedgehog signaling): PMID 18077375
- TUSC2 (tumor suppressor 2, mitochondrial calcium regulator): PMID 18077375

microRNA: hsa-miR-378*
